Organism: Homo sapiens
Source: ChEA3, Enrichr query co-occurrence library
Content: the 300 genes that most often appear with the factor in gene lists submitted for enrichment analysis

Co-occurring genes (299):
NCOA3 HOOK2 BHLHE40 PXDN FOS EGR1 CDKN1A JUN CEBPB AURKB DDIT4 LRIG1 TRAF3 ITM2C EFNA2 DDR2 JUNB MYC PKN1 HHAT NDRG1 DUSP12 AHNAK DLEC1 PRDM1
PLPPR3 PFKFB3 HMOX1 BTG2 RHOB FOSL2 ATF3 GADD45B RUNX1 CELSR1 CNN2 NOTCH1 SLC2A1 ZFP36L1 KLF6 MIDN PDPK1 SLC7A5 THBS1 NCOR2 ID3 SLC2A3 STAT3 IRF1 POLR1G
PTP4A3 GDF15 SLC16A3 RARA ARHGAP45 TXNIP ACTN1 STAT1 TNFAIP3 IER3 KLF4 FLNB NFIL3 CXCR4 SERPINE1 SBNO2 DNPEP ABCA1 SOCS3 ADM CEBPD TGFBI SMAD3 BCL6 HMGA1
SMAD7 HOOK1 IRS2 ID2 PLEC MYH9 MKNK2 RXRA CD44 VEGFA DUSP5 SGK1 CITED2 BCL3 SOX4 PRKCD GSE1 KDM6B ZFP36 CCND2 LMNA DUSP6 MELTF ETS1 ZMIZ1
ID1 TINAGL1 DPYSL2 CEBPA CCND1 ARID3B TRIB1 JARID2 LONP1 GATD3 TTYH3 CTDSP2 MRTFA PRNP FOXO3 IGF1R TCF7L1 FANCA JUP CSTB ANXA2 PLAUR TNS3 SMIM29 VIM
MARCKSL1 ICAM1 ITGA5 MXI1 CKB JUND CHD7 ERRFI1 MXD1 ARL4C FSCN1 EGR2 PMEPA1 RGS2 NFIC ENC1 TAGLN2 PRKCSH AGO2 PPP1R15A TGM2 FASN CIRBP SLC6A6 COL1A1
PMAIP1 ABCA7 C1D LMNB1 BMF FTH1 FOXO1 ISG20 SERPINB8 CDK6 COTL1 CCN1 FGFR1 RRM2 VCAN ZFHX3 SOX9 PHLDA1 FN1 LGALS1 HSPB1 FKBP5 CXXC5 CCN2 ARID5B
EHD1 EPHA2 LGALS3 NR4A2 ETS2 KLF13 APOE ADGRG1 DNMT1 LIF IRF8 E2F2 PLIN2 DOT1L BTG1 TLE3 GADD45A SLC1A5 LITAF ZFP36L2 SLC7A11 TPM1 PLAU EPAS1 FNDC3B
DHRS3 COL18A1 HMGA2 SH3PXD2A FADS1 TFRC NEURL1 NFKBIA BASP1 EGLN3 TRIB3 MAFF NR4A1 SLC43A2 LAPTM5 TIMP2 HOOK3 P4HA2 PDLIM7 SULF2 CHEK2 MMP9 FOSB ANGPTL4 FOSL1
BACH2 SPARC TOX4 SQSTM1 GRN LFNG DNMT3A PTGS2 PTPN1 LAMA5 CTSB TNFRSF1B CAPG CRISPLD2 VLDLR GSN IRF7 ZBTB7A CUX1 MAFB NFKB1 ARHGEF2 CXCL10 PFKFB4 LYN
CXXC1 PLXND1 ITGB2 SOCS1 HIC2 SVIL BCL11A IGF2BP2 BRIP1 HECA GNPDA1 CYP1B1 FURIN C3 TNFAIP2 VCL NFKB2 LDHA JDP2 VSIG2 RORA ADAM19 LOXL2 TGIF1 SRCAP
IGF2R NFATC1 PLXNB2 IER2 B3GNT2 RAB11FIP1 ISG15 PIEZO1 POU2F2 MLF2 GADD45G COL5A1 EFHD2 AGRN LDLR CSRNP1 COL4A1 PFKP H1-2 NR3C1 PRKCB MKI67 NFIX SRC

Transcription factor: ARID3A (AT-rich interaction domain 3A)
